Relations of Homo sapiens SYTL1 in curated interaction databases, through Pathway Commons

SYTL1 interacts with AKT1 (BioGRID) [PMID 15998322]; DDX39A (BioGRID) [PMID 32393512]; HNRNPL (BioGRID) [PMID 28611215]; NCF1 (BioGRID/HPRD) [PMID 11278853]; NCF2 (BioGRID/HPRD) [PMID 11278853]; NRXN1 (HPRD) [PMID 11243866]; PSMD14 (BioGRID) [PMID 30745168]; RAB27A (IntAct/BioGRID/HPRD) [PMID 11773082, 11980908, 12590134, 15998322, 32296183, 33961781]; RAB27B (IntAct/BioGRID) [PMID 11980908, 28514442, 33961781]; RAB8A (BioGRID) [PMID 23140275]; YTHDC1 (BioGRID) [PMID 34048709].